Organism: Drosophila melanogaster
Source: Alliance of Genome Resources disease annotations
Evidence codes: IEA electronic annotation

Associated genes (1):
- FoxP (Forkhead box P): implicated via orthology, IEA based on Foxp3 (Mmu)

Disease: X-linked ichthyosis
An ichthyosis that is characterized by a build-up of scales on the skin, typically on the back of the neck and trunk resulting from skin cells that do not properly separate from the outermost surface of the skin, and has material basis in X-linked recessive mutation or deletion of the STS gene on chromosome Xp22.
Identifier: DOID:1700
Synonyms: sex-linked ichthyosis; SSDD; Steroid Sulfatase Deficiency; STS deficiency; STS-RELATED CONDITION; STS-RELATED DISORDERS
Parent terms: is a X-linked recessive disease; is a ichthyosis; is a steroid inherited metabolic disorder; is a Genetic Skin Diseases
